Organism: Homo sapiens
Source: Harmonizome dataset HMDB Metabolites of Enzymes
Set type: metabolite
Association: protein-metabolite associations by manual literature curation
Measurement: association by literature curation

Genes (34):
PNLIP, DGAT2, PNPLA3, LIPC, DGAT1, MOGAT2, CEL, PNLIPRP1, APOA4, CES1, CPT1A, LIPF, PNPLA4, PNLIPRP2, MTTP, MOGAT1, LIPA, APOB, MGLL, P4HB, CPT2, LPL, MOGAT3, LIPE, CD36,
SLC27A1, APOE, APOC3, CETP, CPT1B, PLB1, LIPG, APOA5, APOA1

Gene set: TG(20:3n6/18:0/18:4(6Z,9Z,12Z,15Z))
Link: http://www.hmdb.ca/metabolites/HMDB53695
